GO0001158 enhancer sequence specific dna binding
Rattus norvegicus, miEAA, miRWalk GO mature

microRNAs (2):
- rno-miR-1-3p
- rno-miR-31a-5p
